Busulfan
Homo sapiens, Harmonizome dataset CTD Gene-Chemical Interactions

Link: http://ctdbase.org/detail.go?type=chem&acc=D002066
Set type: chemical
Association: gene-chemical associations by manual literature curation
Measurement: association by literature curation

Genes (33):
- ADRB2 (adrenoceptor beta 2)
- ANP32B (acidic nuclear phosphoprotein 32 family member B)
- APEX1 (apurinic/apyrimidinic endodeoxyribonuclease 1)
- AR (androgen receptor)
- ATM (ATM serine/threonine kinase)
- CASP3 (caspase 3)
- CASP8 (caspase 8)
- CASP9 (caspase 9)
- CDC25B (cell division cycle 25B)
- CDKN1A (cyclin dependent kinase inhibitor 1A)
- CHEK1 (checkpoint kinase 1)
- CHEK2 (checkpoint kinase 2)
- GSTA1 (glutathione S-transferase alpha 1)
- GSTM1 (glutathione S-transferase mu 1)
- GSTP1 (glutathione S-transferase pi 1)
- GSTT1 (glutathione S-transferase theta 1)
- H2AX (H2A.X variant histone)
- INHBA (inhibin subunit beta A)
- MAPK1 (mitogen-activated protein kinase 1)
- MAPK3 (mitogen-activated protein kinase 3)
- MGST2 (microsomal glutathione S-transferase 2)
- MYC (MYC proto-oncogene, bHLH transcription factor)
- NPM1 (nucleophosmin 1)
- PARP1 (poly(ADP-ribose) polymerase 1)
- RB1 (RB transcriptional corepressor 1)
- SERPINC1 (serpin family C member 1)
- SERPINE1 (serpin family E member 1)
- SMC1A (structural maintenance of chromosomes 1A)
- SMC3 (structural maintenance of chromosomes 3)
- TF (transferrin)
- TP53 (tumor protein p53)
- TXNRD1 (thioredoxin reductase 1)
- XIAP (X-linked inhibitor of apoptosis)
